Organism: Rattus norvegicus
Source: Rat Genome Database Pathway Ontology annotations
Evidence codes: ISO sequence orthology

Genes annotated directly (11):
- Atf4 (activating transcription factor 4): ISO PMID:22733998
- Atf6 (activating transcription factor 6): ISO PMID:22733998
- Creb3 (cAMP responsive element binding protein 3): ISO PMID:22733998
- Creb3l1 (cAMP responsive element binding protein 3-like 1): ISO PMID:22733998
- Creb3l2 (cAMP responsive element binding protein 3-like 2): ISO PMID:22733998
- Creb3l3 (cAMP responsive element binding protein 3-like 3): ISO PMID:22733998
- Creb3l4 (cAMP responsive element binding protein 3-like 4): ISO PMID:22733998
- Eif2a (eukaryotic translation initiation factor 2A): ISO PMID:22733998
- Eif2ak3 (eukaryotic translation initiation factor 2 alpha kinase 3): ISO PMID:22733998
- Ern1 (endoplasmic reticulum to nucleus signaling 1): ISO PMID:22733998
- Xbp1 (X-box binding protein 1): ISO PMID:22733998

Pathway: endoplasmic reticulum stress  - the unfolded protein response pathway
Inhibition of protein folding or its disruption by mutant proteins in the endoplasmic reticulum triggers a signal transduction response known as the unfolded protein response (UPR). The UPR increases the biosynthetic capacity while decreasing the biosynthetic burden of the secretory pathway through up- and downregulation of gene expression.
Identifier: PW:0000379
Parent terms: is a stress response pathway
